GO term: mitochondrion-mitochondrion outer membrane tether activity
Species: Mus musculus
Database: Gene Ontology annotations
Description: The binding activity of a molecule that brings together two mitochondrion membranes via membrane lipid binding or by interacting with a mitochondrial outer membrane protein, to establish or maintain the localization of the mitochondrion.
Identifier: GO:0160204
Parent terms: is a membrane-membrane adaptor activity
Aspect: molecular function
Evidence codes: IEA electronic annotation; ISO sequence orthology; ISS sequence or structural similarity

Genes annotated directly (3):
- Nme3 (NME/NM23 nucleoside diphosphate kinase 3): enables, ISS; IEA; ISO
- Nme4 (NME/NM23 nucleoside diphosphate kinase 4): enables, ISO
- Trabd (TraB domain containing): enables, IEA; ISO
